CARMUSTINE
Homo sapiens, Harmonizome dataset DGIdb Drug Targets 2026

Link: https://dgidb.org/results?searchType=drug&searchTerms=CARMUSTINE
Set type: drug
Association: protein-drug associations by data aggregation and curation
Measurement: association by data aggregation

Genes (10):
- GSR (glutathione-disulfide reductase)
- E2F1 (E2F transcription factor 1)
- MGMT (O-6-methylguanine-DNA methyltransferase)
- PLAU (plasminogen activator, urokinase)
- CYP2C9 (cytochrome P450 family 2 subfamily C member 9)
- CYP2C19 (cytochrome P450 family 2 subfamily C member 19)
- CYP1A2 (cytochrome P450 family 1 subfamily A member 2)
- CYP2D6 (cytochrome P450 family 2 subfamily D member 6 (gene/pseudogene))
- ALDH1A1 (aldehyde dehydrogenase 1 family member A1)
- CYP3A4 (cytochrome P450 family 3 subfamily A member 4)
